Organism: Drosophila melanogaster
Source: miRecords validated targets

Validated targets (9):
- Brd (Bearded): PMID 16330759
- hry (hairy): PMID 14691535
- E(spl)mgamma-HLH (Enhancer of split mgamma, helix-loop-helix): PMID 16330759
- E(spl)m5-HLH (Enhancer of split m5, helix-loop-helix): PMID 16330759
- E(spl)mdelta-HLH (Enhancer of split mdelta, helix-loop-helix): PMID 16330759
- Tom (Twin of m4): PMID 16330759
- E(spl)m3-HLH (Enhancer of split m3, helix-loop-helix): PMID 14691535, 16330759
- BobA (Brother of Bearded A): PMID 16330759
- E(spl)m4-BFM (Enhancer of split m4, Bearded family member): PMID 14691535, 16330759

microRNA: dme-miR-7
